# BL462 (RBM39)

Organism: Homo sapiens
Source: Harmonizome dataset NURSA Protein Complexes
Set type: protein complex
Association: protein-protein complex associations by identification of protein in complex recovered using IP-MS
Measurement: protein complex by immuno-precipitation followed by mass spectrometry

Genes (139):
ASH2L EIF4A2 SF3B1 MTA3 SPTBN1 GCN1 DIDO1 RFC1 UCHL5 INO80 SON HDAC2 CSNK2A1 HSPD1 SP2 TEC HNRNPA1L2 NCOR1 TUBB CHD3 SRRT TTK HNRNPK TMPO NPM1
ZNF148 TOP2A CDK12 BRD7 NFRKB GATAD2B PABPC4 UBAP2L RFC4 PRPF40A MDC1 EEF1A1 SPTAN1 ACTR5 MBD3 HSPA8 HSPA5 SPEN RBM15 SMARCC2 HCFC1 LUC7L HNRNPU IRF2BP1 TAF4
PUF60 SF3B2 RAVER1 SAMD1 RBM39 KPNA2 LMNA U2AF2 FEN1 TCOF1 HSPA9 TUBA1C HNRNPA2B1 MAT2A MAD1L1 POLR2A HSPA1B MTA2 ORC1 PRPF19 SF3B3 SETD1A PNN MKI67 ACTL6A
TUBB3 CLASP2 SMARCA4 KPNB1 HNRNPC SMC4 CCNB1 HNRNPA3 NUMA1 CDK3 SRRM2 PTBP1 HNRNPR DNTTIP1 CHD4 RBM23 RPRD2 DDX5 TPR ACTR8 RANBP2 RACGAP1 NOLC1 NR2C1 ELOC
ALYREF IRF2BPL RNF169 ARHGEF12 PAF1 IRF2BP2 NELFA CDC5L NOP9 CHD8 DDX46 SF3B6 ZC3H18 ACTG1 CCNK CHTOP FLNA ARHGEF2 YTHDF2 SRSF3 WEE1 HSPA1L SNRPD1 HNRNPM RBM25
ACIN1 HSPB1 SRSF7 SNRPE ZNF318 RBMXL1 LUC7L3 PCBP1 DYNC1I2 RIF1 PCBP3 SRSF1 PCBP2 HNRNPA1
